glutaminase complex
Schizosaccharomyces pombe, Gene Ontology annotations

A protein complex which is capable of glutaminase activity.

Identifier: GO:1903600
Synonyms: Sno1p-Snz1p
Parent terms: is a catalytic complex
Aspect: cellular component
Evidence codes: IBA biological aspect of ancestor; ISO sequence orthology

Genes annotated directly (2):
- sno1 (glutamine aminotransferase subunit): part of, IBA
- snz1 (pyridoxal 5'-phosphate synthase (glutamine hydrolyzing)): part of, ISO
